AIM 100
Homo sapiens, Probes & Drugs

Targets (5):
- ABL1 (ABL proto-oncogene 1, non-receptor tyrosine kinase): biochemical pActivity 6.15
- BTK (Bruton tyrosine kinase): biochemical pActivity 6.06
- LCK (LCK proto-oncogene, Src family tyrosine kinase): biochemical pActivity 6.64
- LYN (LYN proto-oncogene, Src family tyrosine kinase): biochemical pActivity 6.46
- TNK2 (tyrosine kinase non receptor 2): biochemical pActivity 7.64; cellular pActivity 5.62
